Organism: Homo sapiens
Source: Harmonizome dataset HMDB Metabolites of Enzymes
Set type: metabolite
Association: protein-metabolite associations by manual literature curation
Measurement: association by literature curation

Genes (34):
- APOA1 (apolipoprotein A1)
- APOA4 (apolipoprotein A4)
- APOA5 (apolipoprotein A5)
- APOB (apolipoprotein B)
- APOC3 (apolipoprotein C3)
- APOE (apolipoprotein E)
- CD36 (CD36 molecule (CD36 blood group))
- CEL (carboxyl ester lipase)
- CES1 (carboxylesterase 1)
- CETP (cholesteryl ester transfer protein)
- CPT1A (carnitine palmitoyltransferase 1A)
- CPT1B (carnitine palmitoyltransferase 1B)
- CPT2 (carnitine palmitoyltransferase 2)
- DGAT1 (diacylglycerol O-acyltransferase 1)
- DGAT2 (diacylglycerol O-acyltransferase 2)
- LIPA (lipase A, lysosomal acid type)
- LIPC (lipase C, hepatic type)
- LIPE (lipase E, hormone sensitive type)
- LIPF (lipase F, gastric type)
- LIPG (lipase G, endothelial type)
- LPL (lipoprotein lipase)
- MGLL (monoglyceride lipase)
- MOGAT1 (monoacylglycerol O-acyltransferase 1)
- MOGAT2 (monoacylglycerol O-acyltransferase 2)
- MOGAT3 (monoacylglycerol O-acyltransferase 3)
- MTTP (microsomal triglyceride transfer protein)
- P4HB (prolyl 4-hydroxylase subunit beta)
- PLB1 (phospholipase B1)
- PNLIP (pancreatic lipase)
- PNLIPRP1 (pancreatic lipase related protein 1)
- PNLIPRP2 (pancreatic lipase related protein 2 (gene/pseudogene))
- PNPLA3 (patatin like domain 3, 1-acylglycerol-3-phosphate O-acyltransferase)
- PNPLA4 (patatin like domain 4, phospholipase and triacylglycerol lipase)
- SLC27A1 (solute carrier family 27 member 1)

Gene set: TG(18:1(9Z)/20:2n6/22:6(4Z,7Z,10Z,13Z,16Z,19Z))
Link: http://www.hmdb.ca/metabolites/HMDB50059
